NFX1 (nuclear transcription factor, X-box binding 1)
Homo sapiens, ChEA3 tissue library, prostate

Content: genes co-expressed with the factor in samples of this tissue

Co-expressed genes (300):
CCDC125 FGF13 CCDC122 INTU KLRD1 NOPCHAP1 ERVW-1 STK33 PLEKHA5 B4GALNT2 ZNF562 MTRFR ATXN3 ALG11 RPAP2 KYNU AL023806.1 FRK WTIP SHPRH MYORG TEX9 CYB5R4 REL FAM241A
ZNF519 CLN5 ZSCAN30 C4BPB HLA-DQA1 CYB5R5 ZNF37BP FSIP2 MIPOL1 ZNF471 ACOT11 AKR1B15 ATP9B ADAM32 TPH2 OPHN1 ABCA9 PCDHA4 ZNF670-ZNF695 GADL1 REV3L HELB TIGD1 ZNF493 ZNF506
TMEM212 ZNF445 FAM228B ZC3H11D ALPK1 ZNF333 ZNF793 OLA1P3 KCNE4 TCAF2 EFHC1 MTO1 MBD5 SLFN12L CFLAR XAF1 RP11-124L9.2 SMAD2 APOL4 CEP43 FAM47E LINC02898 ZNF37A SLC14A2 ASTN2
KLF8 WDPCP CCDC30 TMEM45A MAGI2 SECISBP2 GOLGA2P5 KATNAL2 CAPS2 KPNA5 ORC4 ZFP14 HTN1 AC008072.1 RP11-455G16.1 NXNL2 SPATA6L BAZ2B SULT1B1 GTF2IRD2 PDE6A AC073333.1 CRYBB2P1 UNC80 MYLK3
KIAA1328 SLC27A5 RP11-307A17.2 ZNF814 ZNF470 BLOC1S6 EPB41L4A HOOK3 KIR3DX1 C12orf76 ZNF280D FAM221A N4BP2L2 ANKRD36 ZNF431 PARP15 TOGARAM2 CATSPER2 ARID1B RP11-10O17.1 ATP10B ASB3 TET2 UBN2 ANKLE1
POU5F2 NIBAN3 GALR1 TMEM182 ZNF26 AHI1 ODF2L MAB21L3 TBC1D8B KCNV1 RBM28 MCM9 DDHD1 ZDHHC15 HTN3 PTCHD1 SHC4 CDKL5 GSG1 ZNF483 AC024560.3 TBCK ACSM2A GABPB2 HTRA4
EYS ASPA DPY19L2P2 MPV17L ARL10 ZNF621 SLC35E3 FBXO15 ADAMTSL3 INO80C PEAK1 ZNF347 POLR2J3 CMSS1 CNKSR3 SFT2D2 PPP2R2B CC2D2A ZNF480 SEPTIN7P2 CA5B ZNF891 RPS6KA5 C2CD3 ABCA6
ZNF233 ITK ZNF200 ADCY2 NEDD4 MPDZ CCDC144BP TTC7B FER TSHZ2 NPIPB4 SLC9A4 RILPL2 SHISA9 GK5 AGO3 MCF2L2 LRCH3 TFPI EFCAB6 RYR3 POLR2J2 RP11-153M7.3 CCDC144A SMG1P7
FCRL5 SPATA31G1 ZNF667 ZNF439 NKTR TCTN1 EPPIN CYP3A5 KIAA0825 RP11-749H20.3 ZNF224 ICA1L FAM227A KIAA2012 WHAMMP3 KCNJ5 STAG3 AC009060.1 TVP23C DYNAP MACROD2 KCNJ6 C8orf34 AMN1 RP11-9J18.1
AP000347.2 CACNA1A ZNF875 TNRC6B GLIPR1L2 RP11-47I22.4 MED9 PUS7L SPEF2 CECR7 RP11-437B10.1 INTS6 RP5-1000K24.2 ABCC9 ARHGAP15 LCLAT1 CTD-2554C21.2 ZNF440 ZNF571 ZNF292 CCDC171 CFAP54 ANKRD36BP2 ENOSF1 HYKK
TMC2 RBM47 DMD RUFY3 NPAP1 CCDC169 HERC2P5 NPHP3 HERC2P8 SLC25A27 CACNB4 SSBP2 CARINH AOPEP ZNF587B RP11-308D16.2 PPIP5K2 CHD2 FNTA MDM4 GPALPP1 PAPPA KANSL1L C4orf36 HLA-L
BOD1L1 GYG2P1 KALRN TRMT9B SMG1 TRAPPC3L ZMAT1 GOLGB1 CDH8 ZNF568 SRD5A1 ACBD7 KMT2E RASEF ARL17B CARD8 XKR9 LHFPL5 CFAP70 ELF2 PHC3 AL136097.1 OR11A1 UGGT2 TMEM192
